Organism: Rattus norvegicus
Source: miEAA, GO Annotations indirect mature

microRNAs (1):
rno-miR-34a-3p

microRNA set: organic cyclic compound binding (GO:0097159)
